Organism: Homo sapiens
Source: GTRD 20.06
Method: at least one ChIP-seq meta-cluster of the factor in the promoter, -1000 to +100 bp from the transcription start site

Bound genes (279):
AC005086.2, AC005393.1, AC025277.1, AC103739.2, AC103925.1, AC106872.9, AC135050.5, AC135457.1, AC138904.3, AC245187.1, ACACA, ACER3, ACKR2, ADA, AGAP5, AGMAT, AKAP9, AL022334.2, AL078604.2, AL121890.2, AL139099.2, AL353626.1, ALDOA, ANGEL1, ANGPTL6,
AP001972.1, AP003171.1, AP1S3, ARMH3, ARPC1A, ASS1P5, ATP9B, AURKB, BBLNP1, BORCS6, C1orf87, C6orf141, CAPN9-AS1, CARS1, CASD1, CCDC40, CD160, CDC37, CDCA7P1, CDK4, CEACAM21, CELF2-AS2, CENPV, CFAP299, CLDN23,
CNDP2, COL25A1, COPS3, COQ10A, CROCCP3, CTNNA2, CWC25, CXXC1, CYP1B1-AS1, DAGLB, DAZAP2, DDX46, DHTKD1, DNAI4, DRC2, DRC4, DUS2, EIF3F, ENSG00000213187, ENSG00000214886, ENSG00000215179, ENSG00000219391, ENSG00000221753, ENSG00000225053, ENSG00000226881,
ENSG00000228191, ENSG00000228285, ENSG00000228665, ENSG00000229421, ENSG00000229468, ENSG00000231302, ENSG00000231484, ENSG00000232230, ENSG00000232879, ENSG00000233200, ENSG00000234064, ENSG00000234336, ENSG00000235819, ENSG00000236538, ENSG00000240052, ENSG00000240197, ENSG00000244561, ENSG00000250166, ENSG00000253429, ENSG00000254596, ENSG00000254929, ENSG00000255162, ENSG00000255951, ENSG00000256582, ENSG00000258482,
ENSG00000261332, ENSG00000265883, ENSG00000267321, ENSG00000268889, ENSG00000270682, ENSG00000271113, ENSG00000271269, ENSG00000271900, ENSG00000273988, ENSG00000273997, ENSG00000278883, ENSG00000279095, ENSG00000279220, ENSG00000279524, ENSG00000279631, ENSG00000279849, ENSG00000280202, ENSG00000280298, ESPN, EXOSC2, FABP5P3, FCHO2, FES, FMN2, FOXP1-AS1,
FRMD7, GABARAPL3, GALNTL5, GC, GDI2, GDPD5, GIT2, GLG1, GTF2I, GXYLT2, HAPLN2, HEBP2, HNRNPMP2, HSFY1P1, IGSF21, IL16, ILDR1, ITIH3, JHY, KAT8, KRT18P45, LINC00581, LINC00929, LINC01235, LINC01485,
LINC01641, LINC02576, LIPA, LOC100288637, LOC100419977, LOC100422497, LOC105374235, LOC105376034, LOC107985792, LOC124900208, LOC124900422, LOC124900525, LOC124903956, LPGAT1, LTK, LUZP1, LYN, MACC1-OT1, MAP4K5, MB, MCTS1, MED21, Metazoa_SRP, MIR3162, MIR3529,
MIR3611, MIR3908, MIR4510, MIR764, MIX23, MLST8, MORF4L1P5, MTFMT, MTND1P14, MTND3P4, MTO1, NAPSA, NFYC, NLE1, NOL6, NPAT, NUCB1-AS1, OR1X1P, OR1X5P, OR5AQ1P, OR7A17, PFAS, PLA2G15, PLA2G4C, PMM1,
PPATP1, PPIP5K2, PPP1R42, PTK2B, PTPN2, PVT1, QSER1, RB1CC1, RF02164, RFC1, RN7SKP270, RN7SL344P, RN7SL93P, RNA5SP474, RND1, RNU1-141P, RNU4-62P, RNU6-1003P, RNU6-1340P, RNU6-166P, RNU6-386P, RNU6-612P, RNU6-847P, RNU6-916P, RNU6ATAC36P,
RORA, RPL21P20, RPL32P27, RPL36, RPL3P1, RPS20P17, RRN3P1, SCN3B, SDAD1P3, SDC4, SDHAF1, SH2B3, SHOC1, SLC22A11, SLC25A16, SLC6A1, SLFN12, SMCR2, SNAP25, SOX9-AS1, SPATS2L, SPEG, SPMIP10, SRSF8CP, SSX7,
ST7L, STX4, SYCE2, TCEAL8P1, TGFB1, TMEM98, TNFRSF10B, TNFRSF12A, TNRC18, TOP3B, TPRXL, TRIM15, TRIM55, TRPM6, TRPV1, TTC1, TTLL13, TULP2, UMOD, UTP4, VOPP1, VPS39, WNT8A, YAP1P1, YEATS2,
Y_RNA, Z98941.1, ZEB2P1, ZNF675

Factor: ZNF697 (zinc finger protein 697)
